Gene list: hematopoietic system disease
Species: Homo sapiens
Database: Harmonizome dataset DISEASES Curated Gene-Disease Association Evidence Scores
Description: An immune system disease that has_material_basis_in hematopoietic cells. (Human Disease Ontology, DOID_74)
Set type: disease
Association: gene-disease associations by integrating evidence from manual literature curation
Measurement: association by literature curation

Genes (106):
CD59, FGG, PKLR, PRKCD, CFB, TNFRSF13C, CD19, HAX1, CFHR5, CR2, FANCB, DGKE, SERPINC1, VHL, FGA, FANCG, G6PC3, SLX4, CFI, F9, RPS17, RPS10, F2, LPIN2, KLF1,
HFE, RPL11, GPI, FGB, ALAS2, GP1BB, CENPS, EPAS1, RPL35A, FANCC, SEC23B, RPS26, ICOS, THBD, PIEZO1, JAK2, BPGM, TNFRSF13B, RPL26, TET2, ANK1, GP9, PALB2, SPTB, WAS,
PROC, FANCE, SLC4A1, C3, RPL15, ERCC4, ELANE, EGLN1, HBA1, GCLC, CFH, STRA13, ALDOA, PLG, EPB42, AK1, FANCF, RPL5, FANCI, RPS29, FANCL, CD81, CDAN1, RPS19, GFI1,
HRG, RPS24, FANCA, EPB41, EPOR, PROS1, FANCD2, HBB, RAD51C, VWF, G6PD, NFKB2, GP1BA, ADAMTS13, LRBA, ADA, HBA2, BRIP1, FANCM, MS4A1, GSS, SPTA1, BRCA2, BTK, KCNE5,
F5, CD46, TPI1, RPS7, ACSL4, PGK1
